NEUROG2 (neurogenin 2) (part 1 of 4)
Homo sapiens, GTRD 20.06

Method: at least one ChIP-seq meta-cluster of the factor in the promoter, -1000 to +100 bp from the transcription start site

Bound genes (9180):
A2M, A2M-AS1, AAAS, AADAT, AAGAB, AAK1, AAMP, AANAT, AAR2, AARS1, AARS2, AASDHPPT, ABCA13, ABCA17P, ABCA3, ABCA4, ABCA5, ABCA7, ABCB10, ABCB4, ABCB6, ABCB8, ABCB9, ABCC1, ABCC10,
ABCC11, ABCC9, ABCD2, ABCD3, ABCD4, ABCE1, ABCF3, ABCG2, ABCG4, ABHD11, ABHD12, ABHD13, ABHD14A, ABHD14A-ACY1, ABHD14B, ABHD2, ABHD8, ABI3BP, ABL2, ABLIM2, ABTB1, ABTB2, ABTB3, AC000067.1, AC000403.1,
AC002094.4, AC002310.2, AC002401.3, AC002465.1, AC002470.1, AC002511.1, AC002551.1, AC003102.1, AC003988.1, AC004223.2, AC004233.2, AC004461.2, AC004466.2, AC004477.2, AC004637.1, AC004754.1, AC004771.4, AC004803.1, AC004839.2, AC004854.2, AC004908.2, AC004917.1, AC004943.1, AC005019.2, AC005072.1,
AC005089.1, AC005224.1, AC005225.3, AC005280.1, AC005304.3, AC005324.5, AC005342.1, AC005540.1, AC005544.1, AC005606.1, AC005695.3, AC005736.2, AC005740.4, AC005746.1, AC005746.2, AC005779.2, AC005786.2, AC005845.1, AC005856.1, AC005909.1, AC005912.2, AC005920.1, AC005921.2, AC006111.1, AC006111.2,
AC006148.1, AC006159.2, AC006238.1, AC006435.1, AC006483.2, AC006504.7, AC007159.1, AC007272.1, AC007292.2, AC007326.2, AC007620.3, AC007637.1, AC007663.4, AC007686.3, AC007849.1, AC007881.2, AC007881.3, AC007950.2, AC008063.2, AC008250.2, AC008395.1, AC008406.1, AC008438.2, AC008443.4, AC008543.5,
AC008592.2, AC008622.2, AC008667.3, AC008667.4, AC008676.1, AC008731.1, AC008735.2, AC008738.1, AC008897.2, AC008897.3, AC008906.1, AC009032.1, AC009041.4, AC009061.1, AC009097.3, AC009126.1, AC009127.1, AC009133.2, AC009137.2, AC009163.4, AC009228.1, AC009269.5, AC009271.1, AC009309.1, AC009495.2,
AC009560.1, AC009656.1, AC009806.1, AC009961.1, AC010168.2, AC010198.1, AC010201.1, AC010205.1, AC010271.2, AC010319.3, AC010320.3, AC010531.7, AC010654.1, AC010729.2, AC010735.2, AC010761.2, AC010761.4, AC010761.6, AC010768.2, AC010883.1, AC010913.1, AC011396.1, AC011445.2, AC011450.1, AC011495.3,
AC011500.3, AC011595.2, AC011731.1, AC011747.2, AC011815.1, AC012038.2, AC012055.1, AC012065.1, AC012291.2, AC012368.1, AC012442.2, AC012510.1, AC012645.4, AC013356.3, AC013394.1, AC013553.4, AC013565.3, AC015802.5, AC015813.1, AC015908.3, AC015912.3, AC015936.2, AC016027.1, AC016405.2, AC016717.2,
AC016813.1, AC016831.1, AC017100.1, AC017104.1, AC018442.2, AC018552.3, AC018648.1, AC018653.3, AC018731.1, AC018761.3, AC018904.2, AC019197.1, AC019254.1, AC019254.2, AC020558.2, AC020611.2, AC020658.5, AC020659.2, AC020913.3, AC020922.4, AC020978.5, AC022001.3, AC022007.1, AC022154.1, AC022182.1,
AC022509.4, AC022537.1, AC022613.2, AC022778.1, AC022784.3, AC022884.1, AC022929.2, AC023034.2, AC023137.1, AC023403.1, AC023442.2, AC023509.3, AC024884.2, AC025259.1, AC025370.1, AC025465.4, AC025766.1, AC026461.3, AC026726.1, AC026954.3, AC027277.2, AC027287.2, AC027335.1, AC027644.3, AC027682.6,
AC027801.3, AC027804.1, AC034102.3, AC034187.1, AC034206.1, AC034238.2, AC040914.1, AC044849.1, AC048387.1, AC053503.5, AC062015.1, AC064801.1, AC064836.3, AC067750.1, AC067930.1, AC067956.1, AC067960.1, AC068196.1, AC068205.1, AC068672.1, AC068722.2, AC068790.2, AC068987.2, AC073263.2, AC073283.2,
AC073314.1, AC073316.1, AC073655.1, AC073842.1, AC074011.1, AC074099.1, AC074194.1, AC074327.1, AC078802.1, AC078850.2, AC078880.1, AC078909.1, AC078962.1, AC079305.1, AC079313.2, AC079447.1, AC079598.1, AC079766.1, AC080078.1, AC084018.1, AC084018.2, AC084030.1, AC084346.1, AC084824.4, AC087276.2,
AC087289.2, AC087477.5, AC087521.3, AC087588.2, AC087623.3, AC090115.1, AC090155.1, AC090193.1, AC090206.1, AC090227.3, AC090246.1, AC090409.1, AC090503.2, AC090517.2, AC090559.2, AC090607.4, AC090617.1, AC090617.2, AC090679.2, AC090844.2, AC090948.2, AC091027.2, AC091271.1, AC091917.2, AC091965.1,
AC092265.1, AC092611.2, AC092620.2, AC092673.1, AC092687.2, AC092800.1, AC092807.1, AC092807.3, AC092944.1, AC093010.2, AC093512.1, AC093620.1, AC093732.1, AC093904.1, AC096736.1, AC096920.1, AC097372.1, AC097451.1, AC097461.1, AC098850.2, AC098934.4, AC099314.1, AC099508.1, AC099509.2, AC099518.6,
AC099524.1, AC099786.1, AC100768.1, AC100778.3, AC100788.1, AC100791.2, AC100791.3, AC100793.2, AC103409.1, AC103591.3, AC103702.1, AC103993.1, AC104123.1, AC104187.1, AC104316.2, AC104564.3, AC104564.4, AC104564.5, AC104777.1, AC104779.1, AC105105.4, AC105345.1, AC106037.3, AC106739.1, AC106789.1,
AC106795.3, AC106795.5, AC106798.1, AC106900.1, AC107905.1, AC108025.1, AC108449.1, AC108449.2, AC108467.1, AC108472.1, AC109449.1, AC109471.1, AC110769.2, AC111149.2, AC111182.1, AC112220.2, AC112503.2, AC113347.4, AC113391.2, AC113398.2, AC113418.1, AC114489.1, AC115102.1, AC117383.1, AC117386.2,
AC118553.1, AC123595.2, AC124067.1, AC124067.4, AC124798.1, AC125257.2, AC126323.3, AC126323.5, AC126696.1, AC127496.3, AC127496.5, AC127522.1, AC128687.2, AC128709.1, AC130324.2, AC130404.1, AC131211.1, AC131235.3, AC131254.2, AC132938.1, AC134312.1, AC134349.1, AC135050.4, AC135178.4, AC135371.1,
AC136424.2, AC137590.2, AC137834.2, AC138207.4, AC138466.1, AC138932.5, AC139100.2, AC139149.1, AC142472.1, AC145207.1, AC145207.2, AC145207.7, AC145285.3, AC211433.2, AC211476.2, AC233992.3, AC242988.1, AC243585.2, AC243773.2, AC243830.2, AC243972.1, ACAA1, ACAA2, ACACA, ACACB,
ACAD11, ACAD8, ACAD9, ACADL, ACAN, ACAP3, ACBD3, ACBD5, ACBD7, ACCS, ACE, ACER2, ACER3, ACHE, ACIN1, ACKR4, ACLY, ACO1, ACOT11, ACOT12, ACOT13, ACOT7, ACOT9, ACOX2, ACOX3,
ACP2, ACSF2, ACSF3, ACSL3, ACSL6-AS1, ACSM3, ACSS2, ACSS3, ACTA1, ACTA2, ACTB, ACTG1, ACTG2, ACTL11P, ACTL6A, ACTN1, ACTN3, ACTR2, ACTR3, ACTR3B, ACTR3C, ACVR1, ACVR1C, ACVR2A, ACVR2B-AS1,
ACVRL1, ACY1, ACYP2, ADA2, ADAD2-AS1, ADAM12, ADAM28, ADAM32, ADAM33, ADAMTS14, ADAMTS16-AS1, ADAMTS2, ADAMTS3, ADAMTS5, ADAMTS6, ADAMTS7, ADAMTS7P3, ADAMTS7P4, ADAMTS9, ADAMTSL1, ADAMTSL2, ADAMTSL4, ADAP2, ADARB1, ADAT2,
ADCK2, ADCK5, ADCY1, ADCY3, ADCY5, ADCY7, ADD3, ADD3-AS1, ADGRA2, ADGRA3, ADGRA3P1, ADGRB2, ADGRB3, ADGRD1, ADGRE1, ADGRE2, ADGRE3, ADGRE5, ADGRF3, ADGRG1, ADGRG6, ADGRL1, ADGRL1-AS1, ADGRL3, ADHFE1,
ADNP, ADO, ADORA2A, ADPGK, ADPRHL1, ADRB1, ADSS1, ADSS2, ADTRP, AEBP2, AF001548.1, AF001550.1, AF127577.3, AF131215.2, AF181450.1, AF213884.3, AFAP1, AFDN, AFF1, AFF4, AFF4-DT, AFG2A, AFG3L2, AFP, AGAP3,
AGBL1-AS1, AGBL2, AGBL5, AGBL5-AS1, AGGF1P8, AGK, AGK-DT, AGL, AGPAT1, AGPAT2, AGPAT3, AGPAT5, AGPS, AGPS-DT, AGT, AGTPBP1, AGXT, AHCY, AHCYL1, AHNAK2, AHRR, AICDA, AIFM2, AIRIM, AJUBA,
AK1, AK5, AK7, AKAP1, AKAP1-DT, AKAP10, AKAP12, AKAP13, AKAP17A, AKAP19, AKAP2, AKAP6, AKAP7, AKAP8L, AKAP9, AKIP1, AKNAD1, AKR1A1, AKR1B1, AKR1C3, AKR7A2, AKT1, AKT2, AKTIP, AL008718.2,
AL021578.1, AL021707.3, AL021707.5, AL021878.2, AL022157.1, AL022315.1, AL022724.2, AL023284.4, AL023806.1, AL031280.1, AL031665.2, AL031710.2, AL031848.2, AL033379.1, AL035078.3, AL035404.2, AL035420.3, AL049569.1, AL049597.2, AL049648.1, AL049840.5, AL096814.1, AL096869.3, AL109610.1, AL109614.1,
AL110504.1, AL118508.2, AL121748.1, AL121772.2, AL132712.1, AL133343.1, AL133346.1, AL136131.2, AL136181.1, AL136361.1, AL137009.1, AL137024.1, AL137060.3, AL137779.1, AL137796.1, AL137802.2, AL137856.1, AL138762.1, AL138812.1, AL138831.2, AL139022.2, AL139099.1, AL139099.4, AL139124.1, AL139161.1,
AL139193.1, AL139246.5, AL139288.1, AL139383.1, AL157392.3, AL157937.1, AL158207.2, AL158211.3, AL158817.1, AL158847.1, AL160313.1, AL160408.2, AL161421.1, AL161756.1, AL161757.5, AL161772.1, AL161937.1, AL162311.3, AL162431.1, AL162591.2, AL162713.1, AL163953.1, AL163974.1, AL353708.3, AL353801.3,
AL353803.4, AL354733.2, AL354811.1, AL354824.1, AL354872.2, AL355102.3, AL355297.2, AL355297.3, AL355303.1, AL355376.1, AL355581.1, AL355803.1, AL356966.1, AL357172.1, AL358115.1, AL358332.1, AL358473.1, AL358933.1, AL359182.1, AL359232.1, AL359397.1, AL359532.1, AL360012.1, AL365295.1, AL365356.3,
AL365356.4, AL365436.2, AL390816.2, AL390866.1, AL391262.1, AL391497.1, AL391704.1, AL391863.2, AL392046.1, AL392086.1, AL392183.1, AL442128.2, AL445123.1, AL445307.1, AL445493.3, AL449266.1, AL449423.1, AL450003.1, AL450270.1, AL450306.1, AL451067.1, AL512380.2, AL512598.1, AL513164.1, AL513211.1,
AL513314.2, AL583722.1, AL583852.1, AL583856.2, AL589765.4, AL589923.1, AL590133.1, AL590483.2, AL590822.1, AL590867.1, AL591222.1, AL591848.3, AL592164.1, AL596451.1, AL606468.1, AL627171.1, AL645939.4, AL645941.3, AL663074.1, AL669970.2, AL731568.1, AL731577.1, AL731577.2, AL772337.2, AL807752.2,
ALAD, ALCAM, ALDH1A1, ALDH1A2, ALDH1L2, ALDH3A2, ALDH6A1, ALDH7A1, ALDH9A1, ALDOA, ALG10, ALG10B, ALG13, ALG3, ALG5, ALG8, ALG9, ALKBH3, ALKBH3-AS1, ALLC, ALOX15, ALOXE3, ALPK1, ALPK3, ALPP,
AMD1, AMIGO2, AMIGO3, AMPD2, AMPD3, AMZ1, AMZ2, ANAPC10, ANAPC13, ANAPC16, ANAPC2, ANAPC5, ANG, ANGEL1, ANGEL2, ANGPTL1, ANGPTL2, ANGPTL6, ANK1, ANK2, ANK3, ANKDD1A, ANKDD1B, ANKEF1, ANKFN1,
ANKFY1, ANKH, ANKIB1, ANKLE1, ANKMY1, ANKRD10, ANKRD11, ANKRD11-AS2, ANKRD11-DT, ANKRD13A, ANKRD13B, ANKRD17, ANKRD18B, ANKRD23, ANKRD26, ANKRD28, ANKRD33, ANKRD33B, ANKRD35, ANKRD36, ANKRD36B, ANKRD36C, ANKRD39, ANKRD40, ANKRD44,
ANKRD46, ANKRD52, ANKRD53, ANKRD65, ANKRD9, ANKS1A, ANKS1B, ANKS6, ANLN, ANO1, ANO10, ANO2, ANO7, ANP32A, ANP32B, ANP32E, ANPEP, ANTKMT, ANTXR2, ANXA11, ANXA2, ANXA3, ANXA9, AOAH, AOPEP,
AOX2P, AP000317.1, AP000692.2, AP000769.2, AP000785.1, AP000842.1, AP001046.1, AP001062.2, AP001107.3, AP001172.2, AP001267.4, AP001269.4, AP001271.1, AP001412.1, AP001429.1, AP001432.1, AP001437.1, AP001453.1, AP001476.1, AP002360.2, AP002770.1, AP003064.2, AP003119.1, AP003123.1, AP003396.3,
AP003419.2, AP003559.1, AP005137.2, AP005264.1, AP005432.1, AP005482.2, AP006219.1, AP006621.4, AP1B1, AP1G2, AP1M1, AP2A2, AP2B1, AP2M1, AP3D1, AP3M1, AP3M2, AP3S1, AP3S2, AP4B1, AP4S1, AP5M1, AP5S1, APBA1, APBA3,
APBB1, APBB3, APC, APC2, APCDD1, APEH, APEX2, APH1B, API5, APOBEC2, APOBEC3H, APOBEC4, APOL2, APOOL, APPL1, APPL2, APRG1, AQP1, AQP3, ARAP1, ARAP2, ARF6, ARFGEF2, ARFIP2, ARGLU1,
ARHGAP15, ARHGAP20, ARHGAP21, ARHGAP22, ARHGAP24, ARHGAP26, ARHGAP28, ARHGAP29, ARHGAP29-AS1, ARHGAP31-AS1, ARHGAP32, ARHGAP4, ARHGAP42, ARHGAP44, ARHGAP45, ARHGAP6, ARHGAP8, ARHGAP9, ARHGDIB, ARHGEF1, ARHGEF10, ARHGEF16, ARHGEF17, ARHGEF17-AS1, ARHGEF18,
ARHGEF2, ARHGEF25, ARHGEF28, ARHGEF3, ARHGEF37, ARHGEF6, ARHGEF7, ARID1A, ARID1B, ARID2, ARID5A, ARID5B, ARIH2, ARK2C, ARK2N, ARL10, ARL14EP, ARL14EPL, ARL15, ARL16, ARL4C, ARL5A, ARL5AP3, ARL5B, ARL5C,
ARL6, ARMC5, ARMC7, ARMC8, ARMC9, ARMCX2, ARMCX4, ARMH1, ARNT, ARPC1BP1, ARPP19, ARRB1, ARRB2, ARRDC3, ARRDC3-AS1, ARSF, ARSG, ARSI, ARSK, ARTN, ARV1, ASAH1, ASAH2B, ASAP2, ASB16,
ASB2, ASB5, ASB8, ASCC1, ASCC2, ASCC3, ASF1A, ASF1B, ASGR1, ASIC1, ASIC3, ASIC4, ASMER1, ASNSP3, ASPH, ASPNAT, ASPSCR1, ASRGL1, ASS1, ASTN2, ASXL1, ASXL2, ATAD2, ATAD2B, ATAD3A,
ATE1, ATF3, ATF7, ATF7-NPFF, ATF7IP, ATG12, ATG13, ATG16L1, ATG16L2, ATG4A, ATG4B, ATG4C, ATG5, ATG9B, ATIC, ATL2, ATM, ATN1, ATOH1, ATOH7, ATOH8, ATOSA, ATP10D, ATP11A, ATP13A1,
ATP13A3, ATP1A1, ATP1A3, ATP1B2, ATP1B3, ATP2A1-AS1, ATP2B1, ATP2B2, ATP2B3, ATP2B4, ATP5F1A, ATP5F1BP1, ATP5MC3, ATP5MFP1, ATP5MJ, ATP5PF, ATP6AP2, ATP6V0A1, ATP6V0B, ATP6V0D1, ATP6V0D1-DT, ATP6V1B2, ATP6V1E2, ATP6V1F, ATP6V1G1P2,
ATP6V1G2, ATP6V1G2-DDX39B, ATP7B, ATP8A1, ATP9B, ATPAF2, ATR, ATXN10, ATXN2, ATXN2L, ATXN7, ATXN7L1, ATXN7L2, AUH, AURKAIP1, AUTS2, AVEN, AVIL, AVPI1, AXL, AZGP1P1, AZI2, AZIN1, B3GALNT1, B3GALT2,
B3GALT4, B3GAT3, B3GLCT, B3GNT2, B3GNT9, B4GALNT3, B4GALT1, B4GALT5, B4GALT6, B4GALT7, B4GAT1-DT, B9D1, BAALC, BACE1, BACE2, BACH2, BAG3, BAG4, BAIAP2, BAIAP2-DT, BAIAP3, BAMBI, BANF1, BANK1, BANP,
BARHL1, BARX2, BASP1, BATF2, BAZ1A, BAZ1A-AS1, BAZ1B, BAZ2A, BAZ2B, BBC3, BBLN, BBOX1-AS1, BBS1, BBS10, BBS12, BBS9, BBX, BCAP29, BCAR1, BCAR3, BCAS3, BCAS4, BCAT1, BCAT2, BCDIN3D,
BCDIN3D-AS1, BCKDK, BCL10, BCL2, BCL2L1, BCL2L10, BCL2L11, BCL2L13, BCL2L2, BCL2L2-PABPN1, BCL3, BCL6, BCL6B, BCL7A, BCL7B, BCL9L, BCLAF1, BCOR, BCR, BCRP3, BCRP4, BDKRB1, BDKRB2, BEND3, BEND6,
BEND7, BEST1, BEST3, BEX3, BFSP1, BGLAP, BHLHE22, BHLHE22-AS1, BHLHE40-AS1, BHLHE41, BHMT2, BICD1, BICDL1, BICRA, BICRA-AS2, BICRAL, BIN1, BIRC2, BIRC3, BIRC6, BLACE, BLCAP, BLMH, BLOC1S2, BLOC1S3,
BLOC1S5, BLOC1S5-TXNDC5, BLOC1S6, BLTP1, BLTP2, BLTP3A, BMF, BMI1, BMP2, BMP2K, BMP2K-DT, BMP3, BMPER, BMPR1A, BMPR1B, BMPR2, BMS1, BMS1P1, BMS1P4, BMS1P4-AGAP5, BNC2, BNIP2, BNIP3, BNIP3L, BNIP3P16,
BNIP3P25, BOC, BOD1, BOD1L1, BOK, BOLL, BOP1, BORCS5, BORCS8, BPHL, BPIFB3, BRAT1, BRCC3, BRD1, BRD10, BRD2, BRD3, BRD3OS, BRD4, BRD8, BRF1, BRF2, BRI3, BRINP2, BRINP3,
BRINP3-DT, BRMS1, BRPF1, BRSK2, BSCL2, BSDC1, BSG, BSN, BTBD10, BTBD10P1, BTBD19, BTBD3, BTBD3-AS1, BTBD6, BTD, BTG1, BTN2A3P, BTNL12P, BTRC, BX255925.1, BZW1, BZW2, C10orf143, C10orf62, C10orf88,
C10orf90, C11orf24, C11orf58, C11orf86, C11orf96, C11orf98, C11orf98P3, C12orf56, C12orf60, C12orf75, C12orf76, C14orf132, C14orf180, C14orf93, C15orf61, C16orf86, C16orf89, C16orf95-DT, C17orf114, C17orf75, C18orf32, C19orf44, C19orf47, C19orf73, C19orf81,
C1orf105, C1orf198, C1orf53, C1orf74, C1QA, C1QBP, C1QL1, C1QTNF1, C1QTNF2, C1QTNF3, C1RL, C1RL-AS1, C20orf141, C20orf204, C21orf58, C22orf39, C22orf46P, C2CD2, C2CD2L, C2CD5, C2orf15, C2orf42, C2orf92, C3orf22, C3orf62,
C3orf80, C4orf36, C4orf51, C5AR1, C5orf22, C5orf47, C6orf47, C6orf62, C7orf25, C8orf44, C8orf76, C9, C9orf163, C9orf72, CA12, CA13, CA14, CA9, CAAP1, CAB39, CAB39L, CABCOCO1, CABIN1, CABP7, CACFD1,
CACHD1, CACNA1A, CACNA1D, CACNA1F, CACNA2D3-AS1, CACNA2D4, CACNB1, CACNB2, CACNB3, CACUL1, CACYBP, CAD, CADM1, CADM1-AS1, CADPS, CALCRL, CALD1, CALHM2, CALHM5, CALM1, CALM2, CALR, CALR3, CAMK2A, CAMK2B,
CAMK2G, CAMK2N1, CAMKK1, CAMSAP1, CAMTA1, CAND1, CAND2, CANX, CAPG, CAPN1, CAPN1-AS1, CAPN10, CAPN14, CAPN2, CAPN5, CAPN7, CAPRIN1, CAPRIN2, CAPS2, CAPZA1, CAPZA2, CARD10, CARD19, CARHSP1, CARHSP1-DT,
CARMIL2, CARS2, CASC18, CASK, CASP8, CASQ1, CAST, CASTOR1, CASTOR3P, CAT, CATSPER1, CATSPERD, CAV3, CAVIN2, CAVIN3, CAVIN4, CBFA2T2, CBFA2T3, CBFB, CBLL1, CBLN2, CBR3-AS1, CBX5, CC2D1B, CC2D2A,
CCAR1, CCAR2, CCAT2, CCBE1, CCDC102B, CCDC106, CCDC107, CCDC112, CCDC117, CCDC12, CCDC121, CCDC13, CCDC136, CCDC142, CCDC144CP, CCDC146, CCDC149, CCDC15, CCDC150, CCDC159, CCDC160, CCDC162P, CCDC163, CCDC171, CCDC175,
CCDC196, CCDC28B, CCDC32, CCDC34, CCDC47, CCDC57, CCDC6, CCDC7, CCDC74BP1, CCDC77, CCDC83, CCDC85A, CCDC85C, CCDC88A, CCDC88B, CCDC89, CCDC90B, CCDC9B, CCK, CCL11, CCL19, CCL5-AS1, CCM2, CCM2L, CCN3,
CCNB1IP1, CCND1, CCND3, CCNF, CCNG1P1, CCNG2, CCNI, CCNJ, CCNJL, CCNL1, CCNP, CCNY, CCPG1, CCS, CCSER2, CCT2, CCT6P3, CCT7, CCZ1P1, CD109, CD109-AS1, CD163L1, CD164L2, CD248, CD27-AS1,
CD274, CD276, CD300LD-AS1, CD34, CD36, CD37, CD4, CD44, CD55, CD58, CD59, CD63, CD63-AS1, CD72, CD81, CD81-AS1, CD82, CD9, CD99, CDC123, CDC14A, CDC14B, CDC16, CDC20, CDC20B,
CDC25B, CDC25C, CDC34, CDC37L1, CDC37L1-DT, CDC42BPA, CDC42BPB, CDC42BPG, CDC42EP2, CDC42EP3, CDC42EP5, CDC42SE1, CDC42SE2, CDC6, CDC73, CDCA3, CDCA7, CDCA7L, CDCP1, CDH11, CDH18, CDH2, CDH2-AS1, CDIP1, CDIPT,
CDIPTOSP, CDK11B, CDK12, CDK13, CDK14, CDK15, CDK19, CDK20, CDK2AP1, CDK4, CDK5, CDK5R1, CDK5RAP1, CDK5RAP2, CDK5RAP3, CDK6, CDK6-AS1, CDK8, CDKL1, CDKL5, CDKN1A, CDKN1B, CDKN1C, CDKN2A, CDKN2B,
CDKN2B-AS1, CDKN2C, CDNF, CDR2L, CDRT15P3, CDYL, CDYL2, CEACAM18, CEACAM19, CEACAM22P, CEBPB-AS1, CECR2, CECR3, CELF1, CELF2, CELF3, CELF5, CEMIP, CEMIP2, CENPC, CENPH, CENPM, CENPP, CENPT, CENPU,
CENPV, CEP104, CEP112, CEP126, CEP128, CEP135, CEP164, CEP19, CEP192, CEP250, CEP295NL, CEP44, CEP57L1, CEP63, CEP68, CEP76, CERCAM, CERKL, CERS2, CERS5, CERT1, CES2, CES4A, CETP, CFAP119,
CFAP157, CFAP184, CFAP20, CFAP206, CFAP221, CFAP298, CFAP410, CFAP418, CFAP52, CFAP61, CFAP73, CFAP91, CFAP96, CFAP99, CFDP1, CFH, CFL1, CFL2, CFLAR, CFLAR-AS1, CHAD, CHAF1A, CHCHD1, CHCHD10, CHCHD2,
CHCHD2P11, CHCHD7, CHCT1, CHD1, CHD2, CHD3, CHD4, CHD7, CHD8, CHD9, CHEK1, CHGB, CHIA, CHIC2, CHID1, CHIT1, CHKA, CHKB, CHKB-DT, CHL1, CHMP2B, CHMP4B, CHMP7, CHN1, CHN2,
CHORDC1, CHP1, CHPF, CHPT1, CHRAC1, CHRD, CHRNA1, CHRNA4, CHRNB2, CHRNB4, CHRND, CHRNG, CHST11, CHST12, CHSY1, CHTF8, CHTOP, CHURC1, CHURC1-FNTB, CIAO1, CIB2, CIB4, CIBAR1, CIBAR1-DT, CIDEB,
CIITA, CILP, CIMIP6, CINP, CIPC, CIRBP, CIRSR, CISD2, CISH, CIT, CITED2, CIZ1, CKAP2LP1, CKLF-CMTM1, CLASP1, CLASP2, CLBA1, CLCC1, CLCN3, CLCN4, CLCN7, CLDN11, CLDN14-AS1, CLDN25, CLDN5,
CLDND1, CLDND2, CLEC11A, CLEC14A, CLEC16A, CLEC2D, CLEC3B, CLHC1, CLIC2, CLIC4, CLINT1, CLIP1, CLK1, CLMN, CLMP, CLN5, CLN6, CLP1, CLPB, CLPS, CLPTM1, CLPX, CLSPN, CLSTN3, CLTB,
CLTC, CLU, CLXN, CLYBL, CMAS, CMC1, CMC4, CMIP, CMTM2, CMTM5, CMTM7, CMTR1, CNBD2, CNGA1, CNGA4, CNIH1, CNIH2, CNIH3, CNIH3-AS2, CNKSR2, CNN3, CNNM2, CNOT10, CNOT11, CNOT12,
CNOT6, CNOT6L, CNOT7, CNOT8, CNPPD1, CNPY3, CNRIP1, CNTFR-AS1, CNTLN, CNTN2, CNTNAP4, CNTRL, CNTROB, COA1, COA5, COCH, COG2, COG5, COG8, COL12A1, COL13A1, COL14A1, COL16A1, COL18A1, COL1A1,
COL1A2, COL20A1, COL24A1, COL27A1, COL4A1, COL4A2, COL5A1, COL6A1, COL6A4P1, COL6A5, COL7A1, COL8A1, COLEC10, COLGALT1, COLQ, COMMD1, COMMD10, COMMD2, COMMD6, COMMD9, COMT, COP1, COPA, COPB2-DT, COPS2,
COPS5, COPS7A, COPS7B, COPS8, COPZ1, COPZ2, COQ10A, COQ5, COQ8A, COQ8B, CORO1C, CORO2A, CORO2B, CORO7, CORO7-PAM16, COX15, COX16, COX5A, COX6A2, COX6CP5, COX7A1, COXFA4, CP, CPA1, CPB1,
CPD, CPE, CPEB1, CPEB3, CPEB4, CPED1, CPLANE1, CPLANE2, CPM, CPNE4, CPNE8, CPNE9, CPS1, CPSF1, CPSF3, CPT1A, CPT1C, CR2, CRACD, CRACDL, CRACR2B, CRADD, CRAT, CRB1, CRBN,
CRCP, CREB3L1, CREB3L2, CREB3L4, CREB5, CREBBP, CREBL2, CREG2, CRELD1, CRIP2, CRIPT, CRISPLD2, CRKL, CRLS1, CRNKL1, CROCCP3, CRPP1, CRPPA, CRPPA-AS1, CRTAP, CRTC1, CRTC3, CRY2, CRYBA2, CRYBG1,
CRYGN, CRYM, CRYZL1, CS, CSF1, CSF3R, CSGALNACT1, CSGALNACT2, CSGALNACT2-DT, CSMD2, CSN1S2AP, CSNK1A1, CSNK1E, CSNK1G2, CSNK2A2, CSPG4, CSPP1, CSRNP2, CSTBP1, CSTF3-DT, CT75, CTB-30L5.1, CTBP1, CTBP1-AS, CTBP1-DT,
CTBP2, CTBS, CTC1, CTDNEP1, CTDSP1, CTDSP2, CTDSPL, CTHRC1, CTIF, CTNNA1, CTNNA2, CTNNB1, CTNNBIP1, CTNNBL1, CTNS, CTRB1, CTSA, CTSC, CTSL, CTSS, CTTN, CTTNBP2, CTU2, CTXND1, CUBN,
CUEDC1, CUL3, CUL4A, CUL5, CUTC, CUX1, CUZD1, CWC27, CXCL11, CXCL8, CXorf38, CXorf58, CXXC1, CXXC1P1, CXXC4-AS1, CXXC5, CYB561A3, CYB561D1, CYB5D1, CYB5R2, CYB5R3, CYFIP1, CYGB, CYP1B1, CYP1B1-AS1,
CYP20A1, CYP24A1, CYP2J2, CYP2R1, CYP2U1, CYP2W1, CYP39A1, CYP46A1, CYP4X1, CYP51A1, CYP51A1-AS1, CYREN, CYRIB, CYTH1, CYTH4, CYYR1-AS1, CZIB, CZIB-DT, DAB2, DAB2IP, DACT1, DACT3, DACT3-AS1, DAD1, DAGLA,
DALRD3, DAND5, DAP, DAP-DT, DAPK2, DAPP1, DAXX, DBF4, DBH, DBN1, DBNDD1, DBNL, DBR1, DCAF10, DCAF11, DCAF17, DCAF4, DCAF5, DCAF6, DCAF7, DCBLD1, DCDC1, DCHS2, DCLRE1B, DCP1A,
DCP1B, DCSTAMP, DCTN2, DCTN5, DCUN1D3, DDAH2, DDB1, DDB2, DDHD2, DDIT4, DDIT4L, DDR1, DDR2, DDX1, DDX11, DDX11-AS1, DDX11L10, DDX18, DDX19B, DDX20, DDX31, DDX39A, DDX39B, DDX39B-AS1, DDX50,
DDX54, DDX59, DDX6, DDX60L, DECR1, DECR2, DEF6, DEF8, DEFB124, DEGS1, DEK, DENND1B, DENND2A, DENND2B, DENND2D, DENND3, DENND4A, DENND4B, DENND4C, DENND5A, DENND5B, DENND5B-AS1, DENND6B, DENRP4, DEPDC1B,
DEPDC7, DEPP1, DERA, DERL1, DEXI, DFFB, DGAT1, DGCR2, DGCR8, DGKA, DGKD, DGKG, DGKI, DGKZ, DGLUCY, DHCR24, DHDDS, DHFR, DHFR2, DHODH, DHRS11, DHRS3, DHRS4-AS1, DHRS4L1, DHRS4L2,
DHRS7, DHTKD1, DHX29, DHX30, DHX57, DHX58, DIABLO, DIAPH1, DIAPH1-AS1, DICER1, DIDO1, DIO2, DIP2C, DIPK1A, DIPK1B, DIPK2A, DIRAS2, DIRAS3, DIRC3, DIS3, DIS3L2, DISC1, DISP1, DISP2, DIXDC1,
DKFZP434A062, DKK3, DLC1, DLEU1-AS1, DLEU2, DLG2, DLG3, DLG4, DLGAP4-AS1, DLL3, DLL4, DLX1, DLX2, DLX2-DT, DMAC2, DMAP1, DMD, DMGDH, DMPK, DMTF1, DMTF1-AS1, DMTN, DMXL1, DNAAF10, DNAAF4,
DNAAF4-CCPG1, DNAAF5, DNAH1, DNAH12, DNAH17, DNAH2, DNAH5, DNAH7, DNAI1, DNAI3, DNAJA2, DNAJA2-DT, DNAJB11, DNAJB12, DNAJB2, DNAJB4, DNAJB5, DNAJB6, DNAJC1, DNAJC11, DNAJC12, DNAJC17, DNAJC18, DNAJC21, DNAJC24,
DNAJC25, DNAJC25-GNG10, DNAJC27, DNAJC27-AS1, DNAJC28, DNAJC3, DNAJC3-DT, DNAJC9-AS1, DNAL1, DNALI1, DNASE2, DNER, DNM1, DNM1L, DNM2, DNM3, DNMBP, DNMT1, DNMT3A, DNMT3B, DNPEP, DNTTIP2, DOCK10, DOCK11, DOCK2,
DOCK3, DOCK5, DOCK7-DT, DOCK8, DOCK9, DOK1, DOK6, DOK7, DONSON, DOP1B, DOT1L, DPAGT1, DPEP1, DPF3, DPH5, DPH6-DT, DPH7, DPP3, DPP9, DPY19L2P1, DPY19L2P3, DPY19L4, DPY30, DPYS, DRAM1-AS1,
DRC10, DRC3, DRC4, DRC8, DRG1, DRG2, DROSHA, DRP2, DSE, DSEL, DST, DSTYK, DTD2, DTHD1, DTL, DTNA, DTNBP1, DTWD1, DTWD1P1, DTWD2, DTX4, DUS1L, DUS2, DUS4L, DUSP10,
DUSP14, DUSP16, DUSP2, DUSP26, DUSP28, DUSP3, DUSP6, DVL3, DXO, DYDC2, DYM, DYNC1I2, DYNC2H1, DYNC2I1, DYNC2I2, DYNC2LI1, DYNLT2, DYNLT3, DYNLT4, DYRK1A, DYRK2, DYRK4, DYSF, DZIP1L, E2F2,
E2F4, E2F6, E2F7, EBAG9, EBF1, EBF4, ECE1, ECE2, ECHS1, ECI2, ECI2-DT, ECM1, ECPAS, ECSIT, ECT2, EDC4, EDF1, EDIL3, EDN1, EEA1, EEF1A1, EEF1AKMT1, EEF1B2P7, EEF1B2P8, EEF1D,
EEF1E1, EEF1G, EEIG2, EEPD1, EFCAB13, EFCAB7, EFEMP2, EFHC1, EFNA1, EFNA3, EFNA4, EFNA4-EFNA3, EFNA5, EFNB2, EFR3B, EFS, EGF, EGFL6, EGFLAM, EGFLAM-AS2, EGFLAM-AS5, EGFR, EGLN3, EGOT, EGR2,
EGR3, EHBP1, EHBP1L1, EHD1, EHD3, EHMT1, EID1, EIF1AD, EIF2AK4, EIF2B3, EIF2B4, EIF2B5, EIF2D, EIF3A, EIF3D, EIF3E, EIF3F, EIF3G, EIF3H, EIF4E, EIF4E3, EIF4EBP3, EIF4ENIF1, EIF4G1, EIF4H,
EIF5, EIF5A, EIF5B, EIPR1, ELAC1, ELANE, ELAPOR1, ELAPOR2, ELAVL2, ELF1, ELF2, ELFN2, ELK3, ELK4, ELMO2, ELMOD2, ELN, ELOA, ELOBP4, ELOCP18, ELOVL1, ELOVL4, ELP2, ELP4, EMC1,
EMC3, EMC8, EMD, EMILIN1, EML1, EML2, EMP2, ENAH, ENAM, ENC1, ENDOG, ENG, ENKD1, ENKUR, ENO2, ENOPH1, ENOX1, ENOX2, ENPP2, ENPP3, ENSG00000004866, ENSG00000063587, ENSG00000064489, ENSG00000100101, ENSG00000106540
